GO term: prolyl-tRNA aminoacylation
Species: Candida tropicalis MYA-3404
Database: Gene Ontology annotations
Description: The process of coupling proline to prolyl-tRNA, catalyzed by prolyl-tRNA synthetase. The prolyl-tRNA synthetase is a class-II synthetase. The activated amino acid is transferred to the 3'-OH group of a methionine-accetping tRNA.
Identifier: GO:0006433
Parent terms: is a tRNA aminoacylation for protein translation
Aspect: biological process
Evidence codes: IEA electronic annotation

Genes annotated directly (2):
- CTRG_05159 (proline--tRNA ligase): acts upstream of or within, IEA
- PRS (putative proline--tRNA ligase): acts upstream of or within, IEA
